Relations of Homo sapiens AFAP1-AS1 in curated interaction databases, through Pathway Commons

AFAP1-AS1 interacts with TRIM25 (BioGRID) [PMID 29117863].